Organism: Homo sapiens
Source: Human Reference Atlas ASCT+B tables
Organ: lung
References: Heitzman, E. Robert, Bedros Markarian, Ira Berger, and Edwin Dailey. “The Secondary Pulmonary Lobule: A Practical Concept for Interpretation of Chest Radiographs.” Radiology 93, no. 3 (September 1, 1969): 507–12. https://doi.org/10.1148/93.3.507.; https://doi.org/10.1148/93.3.507; Lynne Reid. “The Secondary Lobule in the Adult Human Lung, with Special Reference to Its Appearance in Bronchograms.” Thorax 13, no. 2 (June 1, 1958): 110. https://doi.org/10.1136/thx.13.2.110.; https://doi.org/10.1136/thx.13.2.110

Gene markers (9):
- FXYD3 (FXYD domain containing ion transport regulator 3)
- FOXJ1 (forkhead box J1)
- ELF3 (E74 like ETS transcription factor 3)
- TSPAN1 (tetraspanin 1)
- RSPH1 (radial spoke head component 1)
- DYNLRB2 (dynein light chain roadblock-type 2)
- TUBB4B (tubulin beta 4B class IVb)
- EPCAM (epithelial cell adhesion molecule)
- CDH1 (cadherin 1)

Protein markers (3):
- CDHR3 (cadherin related family member 3)
- CDHR4 (cadherin related family member 4)
- FOXJ1 (forkhead box J1)

Cell type: lung ciliated cell, lung
Located in: epithelium of bronchiole; terminal bronchiole epithelium; epithelium of respiratory bronchiole
